Organism: Mus musculus
Source: Rat Genome Database disease ontology annotations
Evidence codes: IAGP association of genotype and phenotype; ISO sequence orthology

Genes annotated directly (1):
- Rapsn (receptor-associated protein of the synapse): IAGP from MouseDO; ISO from OMIM; ISO from ClinVar PMID:11791205

Disease: congenital myasthenic syndrome 11
A congenital myasthenic syndrome characterized by autosomal recessive inheritance of low amplitude of the miniature endplate potential and current resulting from deficiency of Acetylcholine Receptor (AChR) at the endplate that has material basis in homozygous or compound heterozygous mutation in the RAPSN gene on chromosome 11p11.
Identifier: DOID:0110675
Synonyms: CMS11; CMS1E; CMS IE; congenital myasthenic syndrome 11 associated with acetylcholine receptor deficiency; congenital myasthenic syndrome 1E; congenital myasthenic syndrome IE
Parent terms: is a autosomal recessive disease; is a congenital myasthenic syndrome; is a Congenital Myasthenic Syndrome, with Facial Dysmorphism, associated with Acetylcholine Receptor Deficiency
